Organism: Homo sapiens
Source: Harmonizome dataset GeneSigDB Published Gene Signatures
Set type: PubMedID
Association: gene-PubMedID associations by PubMedID of publication reporting gene signature
Measurement: association by data aggregation

Genes (39):
RCAN2 EGR1 PMEPA1 NF2 IGSF3 SFN ETV5 FILIP1L MAP1B CXCL1 FGFBP1 FN1 KRT23 APOBEC3B PMAIP1 LGALS14 MUC1 SLC7A5 ENO2 LOX TINAGL1 TNFAIP3 SCD EPAS1 PLAU
CXCL8 SCEL LDLR SKIL CCN1 RGS20 TUBA4A CLDN1 SLC16A3 ATF3 THBS1 TNC IER3 OTUB2

Gene list: 19440550-table1
Study: PMID:19440550
Link: http://genesigdb.org/genesigdb/signaturedetail.jsp?signatureId=19440550-table1
